ATPase inhibitor activity
Bos taurus, Gene Ontology annotations

Binds to and stops, prevents or reduces an ATP hydrolysis activity.

Identifier: GO:0042030
Synonyms: adenosinetriphosphatase inhibitor
Parent terms: is a molecular function inhibitor activity
Aspect: molecular function
Evidence codes: IBA biological aspect of ancestor; IDA direct assay; IEA electronic annotation; ISS sequence or structural similarity

Genes annotated directly (7):
- ATP5IF1 (ATP synthase inhibitory factor subunit 1): enables, IDA PMID:10831597; IDA PMID:18687699; IDA PMID:7397110; IEA; 2 more
- FNIP1 (folliculin interacting protein 1): enables, IEA
- FNIP2 (folliculin interacting protein 2): enables, IEA
- G3MXH9: enables, IEA; IBA
- HDAC6 (histone deacetylase 6): enables, IEA
- PLN (phospholamban): enables, IEA; IBA
- TNNI3 (troponin I3, cardiac type): enables, IDA PMID:2933134
